Organism: Homo sapiens
Source: DGIdb

Targets (6):
- ALDH1A1 (aldehyde dehydrogenase 1 family member A1): DTC
- CNR1 (cannabinoid receptor 1): DTC
- CNR2 (cannabinoid receptor 2): agonist; DTC, GuideToPharmacology
- GPR55 (G protein-coupled receptor 55): agonist; GuideToPharmacology
- HPGD (15-hydroxyprostaglandin dehydrogenase): DTC
- VDR (vitamin D receptor): DTC

Compound: 2-ARACHIDONOYLGLYCEROL
